ASCL2 (Homo sapiens): relations recorded in MSigDB transcription factor motif sets

ASCL2 has its expression controlled by CEBPA; CEBPB; FOXA1; FOXO4; GATA6; IRF8; JUN; MAX; MAZ; MYC; NF1; OR5I1; SP1; SRY.